Organism: Caenorhabditis elegans
Source: WormEnrichr library Coexpression Predicted GO Biological Process 2018
Set type: genes predicted for the term from their co-expression with genes already linked to it

Genes (122):
abts-3, acy-1, acy-3, aex-3, arl-3, ast-1, atf-4, atgp-1, B0198.3, B0205.4, bbs-1, bbs-2, bbs-8, bug-1, C56G2.4, calf-1, camt-1, ccb-1, ceh-18, ceh-22, ceh-31, che-13, che-2, cka-2, clhm-1,
cmk-1, cpna-5, daf-10, daf-19, dep-1, dlk-1, dma-1, dsc-1, dyc-1, dyf-1, dyf-18, dyf-6, efn-2, egl-15, egl-19, egl-30, egl-38, egl-44, exc-5, exc-7, F10E7.9, F21D12.3, F26E4.3, F41E7.2, F43B10.1,
frm-3, fut-8, gid-2, gpa-17, gsa-1, hif-1, ifta-2, ikb-1, inpp-1, jnk-1, jph-1, jun-1, kin-1, kin-2, kin-29, lgc-20, lgc-27, lgc-39, lim-4, lim-7, lin-11, lin-18, lin-2, lpr-6, madd-4,
mdl-1, mks-3, mksr-1, mls-1, mrp-1, nhr-3, osm-12, osm-5, pbo-5, pde-4, plc-1, plx-2, pmk-3, qdpr-1, ras-1, ric-19, rrc-1, sem-4, sfrp-1, sgn-1, slc-17.1, slo-1, slo-2, soc-2, sol-1,
syd-1, syg-1, tax-6, tpa-1, twf-2, twk-43, unc-115, unc-13, unc-14, unc-18, unc-2, unc-3, unc-36, unc-42, unc-43, unc-53, unc-83, unc-86, unc-9, unc-98, ZC190.4, zipt-16

Gene list: turning behavior involved in mating (GO:0034607)
